Organism: Caenorhabditis elegans
Source: WormBase development annotations

Genes expressed at this stage: WBPaper00040986 (56):
- sup-37 (C2H2-type domain-containing protein)
- nhr-68 (NR LBD domain-containing protein;Nuclear hormone receptor family member nhr-68)
- lsy-27 (Zinc finger protein lsy-27)
- nhr-25 (Nuclear hormone receptor family member nhr-25)
- swsn-7 (ARID domain-containing protein;SWI/SNF chromatin remodeling complex subunit swsn-7)
- unc-130 (Forkhead box protein unc-130)
- cnd-1 (Neurogenic differentiation factor 1)
- dsl-1 (Delta-like protein dsl-1)
- attf-4 (AT hook-containing protein attf-4)
- nfyb-1 (Nuclear transcription factor Y subunit nfyb-1)
- ceh-6 (Homeobox protein ceh-6)
- pgp-3 (Multidrug resistance protein pgp-3)
- ceh-43 (Homeobox domain-containing protein;Homeobox protein ceh-43)
- fkh-4 (Forkhead box protein fkh-4)
- nhr-69 (Nuclear hormone receptor family member nhr-69)
- zip-8 (bZIP transcription factor 8)
- myrf-2 (Myelin regulatory factor homolog 2, N-terminal)
- R144.3 (C2H2-type domain-containing protein)
- nhr-171 (Nuclear receptor domain-containing protein)
- pal-1 (Homeobox protein pal-1)
- nhr-49 (NR LBD domain-containing protein;Nuclear hormone receptor family member nhr-49)
- pha-4 (Defective pharyngeal development protein 4)
- dhhc-10 (Palmitoyltransferase)
- moe-3 (CCCH-type zinc finger protein moe-3)
- egl-27 (Egg-laying defective protein 27;GATA-type domain-containing protein)
- glp-1 (glp-1/Notch intracellular domain)
- die-1 (C2H2-type domain-containing protein)
- saeg-2 (Suppressor of activated egl-4 protein 2)
- C50F7.5 (Basic proline-rich protein)
- C25D7.10 (TPT domain-containing protein)
- lin-26 (Transcription factor lin-26)
- ttx-3 (LIM/homeobox protein ttx-3)
- tps-2 (Alpha,alpha-trehalose-phosphate synthase;Trehalose-6-phosphate phosphatase C-terminal domain-containing protein)
- egl-5 (Homeobox protein egl-5)
- lin-39 (Homeobox protein lin-39)
- alr-1 (Homeobox ARX homolog alr-1)
- ceh-16 (Homeobox protein engrailed-like ceh-16)
- rad-54.L2 (Helicase ARIP4;Helicase ATP-binding domain-containing protein)
- elt-1 (GATA-type domain-containing protein;Transcription factor elt-1)
- cep-1 (Transcription factor cep-1)
- elt-6 (Transcription factor elt-6)
- madf-10 (MADF domain-containing protein)
- cdc-5L (Cell division cycle 5-like protein)
- tbx-8 (T-box transcription factor tbx-8)
- F21D5.9 (C2H2-type domain-containing protein)
- mnm-2 (Zinc finger protein mnm-2)
- rbm-26 (C3H1-type domain-containing protein;RRM domain-containing protein)
- mab-5 (Homeobox protein mab-5)
- eor-1 (C2H2-type domain-containing protein;Zinc finger protein)
- ceh-21 (Homeobox protein ceh-21)
- ama-1 (DNA-directed RNA polymerase II subunit RPB1)
- ceh-41 (Homeobox domain-containing protein)
- nhr-23 (Nuclear hormone receptor family member nhr-23)
- sdz-28 (BTB domain-containing protein)
- gadr-1 (pseudo)
- ges-1 (Gut esterase 1)

Life stage: 449 min post first-cleavage Ce
The time period encompassing the 449th minute post first cleavage at 20 Centigrade with respect to Sulston's lineage tree.
Identifier: WBls:0000560
Parent terms: is a occurrent; is a C. elegans life stage occurring during 1.5-fold embryo; part of 1.5-fold embryo Ce
